# rRNA small subunit aminocarboxypropyltransferase activity

Organism: Drosophila melanogaster
Source: Gene Ontology annotations
Aspect: molecular function
Evidence codes: IBA biological aspect of ancestor; IEA electronic annotation; ISS sequence or structural similarity

Catalysis of the reaction: N1-methylpseudouridine in small subunit rRNA + S-adenosyl-L-methionine = H+ + N1-methyl-N3-[(3S)-3-amino-3-carboxypropyl]pseudouridine in small subunit rRNA + S-methyl-5'-thioadenosine.

Genes annotated directly (1):
- CG4338 (uncharacterized protein): enables, IEA; ISS; IBA

Identifier: GO:0106388
Parent terms: is a transferase activity, transferring alkyl or aryl (other than methyl) groups; is a catalytic activity, acting on a rRNA
